Gene set: positive regulation of endothelial cell differentiation
Species: Homo sapiens
Database: Harmonizome dataset GO Biological Process Annotations
Description: Any process that activates or increases the frequency, rate or extent of endothelial cell differentiation. (Gene Ontology, GO_0045603)
Link: http://amigo.geneontology.org/amigo/term/GO:0045603
Set type: biological process
Association: gene-biological process associations from curated gene annotations
Measurement: association by literature curation

Genes (11):
S1PR2, ALOX12, GDF2, TMEM100, BMP6, ACVRL1, NOTCH1, BMP4, BTG1, CTNNB1, ETV2
